# Hematopoietic progenitor cell, Undefined

Organism: Homo sapiens
Source: CellMarker 2.0
Tissue: Undefined
Condition: normal

Marker genes (2):
- CASR (calcium sensing receptor): reported as CAR; experiment (PMID 26138986)
- KDR (kinase insert domain receptor): reported as FLK1; experiment (PMID 26138986)

Cell Ontology: CL:0002031
Papers: Selective Differentiation into Hematopoietic and Cardiac Cells from Pluripotent Stem Cells Based on the Expression of Cell Surface Markers. Methods in molecular biology (Clifton, N.J.) 2015 (PMID 26138986)
